Organism: Mus musculus (genes given as human orthologs)
Source: Harmonizome dataset MPO Gene-Phenotype Associations
Set type: phenotype
Association: gene-phenotype associations from phenotyping studies of knockout mice
Measurement: association by various assays depending on phenotype

Genes (71):
CYP11A1, HMGN1, ZEB1, PLA2G10, HMGN3, DLG4, GRID2, CNR1, PRLHR, LDLR, NPY2R, PROP1, SCG5, NPY6RP, LIPC, TACR1, NTRK2, SELENOM, ATP1A1, STAR, GAL, SLC23A2, AGTR2, GTF2IRD1, NPY1R,
CRH, MC2R, AVPR1B, GHR, LEPR, APOE, UCN2, DBH, TRAF3, ACD, UCN, AVPR1A, IL1B, DHCR7, CRHR1, FKBP5, POMC, NMU, MEN1, CRTC2, SERPINA6, CLOCK, PCMT1, PLAT, CEBPB,
CYP11B1, LEP, WFS1, TGFB1, NR3C1, H6PD, SST, WHRN, CYP11B2, HSD11B1, DRD2, NPY5R, TBX19, ADCYAP1, MCHR1, VGF, PDYN, RAI1, TLR2, PITPNA, IFITM1

Gene list: abnormal circulating glucocorticoid level
aberrant blood concentration of the corticosteroids regulating carbohydrate metabolism and exhibiting anti-inflammatory activity (Mammalian Phenotype Ontology, MP_0003366)
Link: http://www.informatics.jax.org/searches/Phat.cgi?id=MP:0003366
